# glial cell fate commitment

Organism: Homo sapiens
Source: miEAA, miRPathDB GO Biological process mature

microRNAs (6):
- hsa-miR-1181
- hsa-miR-140-5p
- hsa-miR-145-5p
- hsa-miR-223-3p
- hsa-miR-34b-5p
- hsa-miR-34c-5p
